# retinyl palmitate

Organism: Homo sapiens
Source: DSigDB
Evidence: PubChem bioassay activity

Targets (3):
- NFE2L2 (NFE2 like bZIP transcription factor 2): Ratio Potency (uM) 17.2289 uM
- SENP8 (SUMO peptidase family member, NEDD8 specific)
- PLA2G7 (phospholipase A2 group VII)
